dimethylargininase activity
Canis lupus familiaris, Gene Ontology annotations

Catalysis of the reaction: N(G),N(G)-dimethyl-L-arginine + H2O = dimethylamine + L-citrulline.

Identifier: GO:0016403
Parent terms: is a hydrolase activity, acting on carbon-nitrogen (but not peptide) bonds, in linear amidines
Aspect: molecular function
Evidence codes: IBA biological aspect of ancestor; IEA electronic annotation

Genes annotated directly (1):
- DDAH1 (dimethylarginine dimethylaminohydrolase 1): enables, IBA; IEA
